Organism: Mus musculus
Source: miEAA, miRWalk GO mature

microRNAs (37):
mmu-miR-140-5p, mmu-miR-340-5p, mmu-miR-449a-5p, mmu-miR-194-5p, mmu-miR-195a-5p, mmu-miR-34a-5p, mmu-miR-223-3p, mmu-miR-363-3p, mmu-miR-122-5p, mmu-miR-93-5p, mmu-miR-27b-3p, mmu-miR-206-3p, mmu-miR-210-3p, mmu-miR-184-3p, mmu-miR-19b-3p, mmu-miR-10a-5p, mmu-miR-17-5p, mmu-miR-15a-5p, mmu-miR-301b-3p, mmu-miR-124-3p, mmu-miR-199a-5p, mmu-miR-29b-3p, mmu-miR-149-5p, mmu-miR-425-5p, mmu-miR-190a-5p,
mmu-miR-362-5p, mmu-miR-758-3p, mmu-miR-7b-5p, mmu-mir-10a, mmu-miR-146a-5p, mmu-miR-24-3p, mmu-miR-9-5p, mmu-miR-133a-3p, mmu-let-7b-5p, mmu-miR-25-3p, mmu-miR-1a-3p, mmu-miR-181a-5p

microRNA set: GO0043433 negative regulation of sequence specific dna binding transcription factor activity
